# PMC7492639 F1

Organism: Homo sapiens
Source: Enrichr library PFOCR Pathways 2023
Set type: genes read from a pathway figure of a published paper
Resource: https://pfocr.wikipathways.org/

Genes (10):
- CCL2 (C-C motif chemokine ligand 2)
- MAK (male germ cell associated kinase)
- CGAS (cyclic GMP-AMP synthase)
- MIF (macrophage migration inhibitory factor)
- NLRP3 (NLR family pyrin domain containing 3)
- IL25 (interleukin 25)
- CXCL12 (C-X-C motif chemokine ligand 12)
- IL33 (interleukin 33)
- KEAP1 (kelch like ECH associated protein 1)
- CCL12

Study: PMC7492639
